purinergic nucleotide receptor activity
Mus musculus, miEAA, miRPathDB GO Molecular function mature

microRNAs (5):
mmu-miR-186-5p, mmu-miR-3073a-3p, mmu-miR-466b-5p, mmu-miR-466c-5p, mmu-miR-466o-5p
